Gene list: MP_ABNORMAL_CIRCULATING_SERUM_AMYLOID_PROTEIN_LEVEL
Species: Mus musculus
Database: MSigDB 2026.2.Mm, Mammalian Phenotype Ontology
Description: deviation from the normal blood levels of an acute-phase reaction protein that is a precursor to amyloid A protein; it is present in very high levels during acute inflammatory episodes, and is present in low concentrations in normal sera, but is found at higher concentrations in sera of older persons and in patients with amyloidosis
Exact source: MP:0010214

Members (9):
- Il6ra (interleukin 6 receptor, alpha)
- Saa3 (serum amyloid A 3)
- Lif (leukemia inhibitory factor)
- Ptger4 (prostaglandin E receptor 4 (subtype EP4))
- Gpr21 (G protein-coupled receptor 21)
- Ptpn6 (protein tyrosine phosphatase, non-receptor type 6)
- Creb3l3 (cAMP responsive element binding protein 3-like 3)
- Il1r1 (interleukin 1 receptor, type I)
- Il1rn (interleukin 1 receptor antagonist)
